Organism: Homo sapiens
Source: miEAA, NPInter mature

microRNAs (33):
- hsa-miR-125a-3p
- hsa-miR-125b-5p
- hsa-miR-132-3p
- hsa-miR-138-2-3p
- hsa-miR-144-3p
- hsa-miR-146b-3p
- hsa-miR-187-3p
- hsa-miR-188-3p
- hsa-miR-18a-3p
- hsa-miR-18b-5p
- hsa-miR-190a-5p
- hsa-miR-190b-5p
- hsa-miR-205-3p
- hsa-miR-212-5p
- hsa-miR-2276-3p
- hsa-miR-300
- hsa-miR-3145-3p
- hsa-miR-3153
- hsa-miR-335-3p
- hsa-miR-342-3p
- hsa-miR-378a-5p
- hsa-miR-381-3p
- hsa-miR-4319
- hsa-miR-452-3p
- hsa-miR-455-3p
- hsa-miR-4735-5p
- hsa-miR-493-5p
- hsa-miR-494-3p
- hsa-miR-548u
- hsa-miR-582-3p
- hsa-miR-615-3p
- hsa-miR-670-5p
- hsa-miR-6866-3p

microRNA set: EIF3D
